RNA5S3 (Homo sapiens): relations recorded in curated interaction databases

RNA5S3 interacts with TRIM25 (BioGRID) [PMID 29117863].